# HSF1 (heat shock transcription factor 1)

Organism: Homo sapiens
Source: ChEA3 tissue library, cervix
Content: genes co-expressed with the factor in samples of this tissue

Co-expressed genes (300):
SHARPIN, NAPRT, E4F1, SCRIB, AP5Z1, RHOT2, DUS1L, TSPAN4, SBF1, BRAT1, PCNX3, YDJC, SLC4A2, CHTF18, ZNF598, TBL3, HDAC10, CAPN15, LMF2, ABHD8, CASKIN2, ZC3H3, PKN3, FBXL6, NDOR1,
MIIP, RPUSD1, LRRC14, GPS1, FASTK, SLC52A2, TELO2, GFUS, GPT, UBALD1, DCAF15, SLC33A2, LRFN4, LIME1, DUS3L, IRF2BP1, NUBP2, PIM3, METRN, NT5C, SNAPC4, ABHD17A, TEDC2, HAGHL, PNPLA2,
ADCK5, TRAF4, TIMM44, TONSL, TEPSIN, KLHL17, TP53I13, TRABD, PAXX, POLRMT, GLI4, PHB2, RECQL4, AMDHD2, AJM1, THAP7, C8orf82, CAPN10, PPP1R16A, SLC25A10, RHBDL1, EME2, FBXW5, BCAR1, ASPSCR1,
STK11IP, RNF123, ATG4D, GPAA1, ZDHHC8, PNKP, CTU2, IFRD2, REXO1, BOP1, SLC16A3, TRMT2A, RFNG, DNASE1L2, ZFPM1, N4BP3, TRAPPC14, COMTD1, NDUFA11, TIGD5, HES4, DPP7, RABL6, SGSM3, AP5B1,
SIPA1, BBC3, FSCN2, OPLAH, ZFTRAF1, TAF1C, MCRIP2, PUF60, SPSB3, CCDC78, NCAPH2, PKMYT1, PIGQ, ABTB2, ANTKMT, FBXL19, TAS1R3, MIB2, PYCR3, SSBP4, FAAP100, CIMAP1B, FCSK, GMPPB, TRMT61A,
PTGES2, UAP1L1, GPR137, MAPK12, EGLN2, WDR90, HCFC1, SLC39A13, LZTR1, TRIP6, GCAT, CDT1, DVL1, CLCN7, ADAT3, KIF26A, LRRC45, RCE1, DMPK, TYK2, SLC26A1, SLC49A3, INTS1, FZD9, SACK1H,
NME3, FAM53A, CPSF1, PGP, LENG9, PCYT2, HIP1R, WDR24, BIN1, MYL5, PKD1, KB-226F1.4, PLEKHH3, PUSL1, JMJD4, NSMF, NOTUM, ARFGAP1, TNFRSF12A, RELT, CLIC3, SIGIRR, TRIM47, PLEKHF1, TPRN,
ANKRD9, FLYWCH1, NTN3, MED15, SBNO2, AXIN1, HIC2, SLC75A1, RANBP1, TMEM161A, CEP131, PISD, DGAT1, GRK6, SIRT7, SLC2A8, PPP1R35, CLUH, TMC6, PRAP1, TEDC1, ANAPC2, ATG2A, MVD, PNPLA6,
MAMDC4, FSTL3, TPRA1, MRPL38, FUT7, DVL2, TSSC4, CACTIN, RHPN1, MLST8, JUNB, DHX34, SLC25A22, FASTKD4, DAGLA, ABCB8, MAFG, RAC3, TMEM132A, APRT, DCXR, NCLN, B4GALNT4, TRMT1, HGS,
SLC2A4RG, INPP5E, GIGYF1, RP11-216M21.1, AMH, RP11-1212A22.1, HPS6, THOC6, XAB2, ZNF707, TMEM259, PROB1, CRACR2B, GAS2L1, PEX11G, CBARP, ZNF276, WDR81, ABCA7, NECAB3, DALRD3, CORO1B, GTF2IP13, F12, NFKB2,
PRR22, ASPNAT, ERF, LRCH4, MPND, MAP3K11, IER5L, WDR18, TOR2A, DGKQ, DHX30, SCRN2, MRTFA, STRN4, ICAM5, FBXL15, ZGPAT, NPDC1, THEM6, DDX39A, SELENOM, ERCC2, IL17RC, CYC1, MAP3K10,
CD151, FUOM, ARRDC1, RASSF7, GALK1, KIFC2, DUSP8, TMEM184A, TRIM28, GUK1, CYBC1, RHBDD3, SLC25A39, GRIN3B, YJU2B, MIGA2, DXO, SNRPGP18, SLC25A1, DAPK3, CTDSP1, CCDC61, GRIN1, FAM222A, TNK1
